Gene set: PMC2892459__F5
Species: Homo sapiens
Database: Harmonizome dataset PFOCR Pathway Figure Associations 2023
Description: Overlay of IfnB timecourse analysis onto the macrophage pathway using BioLayout Express3D (Pathway Figure Optical Character Recognition, )
Study: PMC2892459
Link: https://pfocr.wikipathways.org/figures/PMC2892459__F5.html
Set type: pathway

Genes (34):
- TAP1 (transporter 1, ATP binding cassette subfamily B member)
- TNFSF10 (TNF superfamily member 10)
- TNF (tumor necrosis factor)
- TLR7 (toll like receptor 7)
- CFLAR (CASP8 and FADD like apoptosis regulator)
- CASP2 (caspase 2)
- CASP7 (caspase 7)
- TIFA (TRAF interacting protein with forkhead associated domain)
- PSMB9 (proteasome 20S subunit beta 9)
- CD40 (CD40 molecule)
- JAK2 (Janus kinase 2)
- TLR3 (toll like receptor 3)
- BCL2 (BCL2 apoptosis regulator)
- IFNGR1 (interferon gamma receptor 1)
- TNFRSF1A (TNF receptor superfamily member 1A)
- CXCL9 (C-X-C motif chemokine ligand 9)
- MYD88 (MYD88 innate immune signal transduction adaptor)
- EIF2AK2 (eukaryotic translation initiation factor 2 alpha kinase 2)
- GBP1 (guanylate binding protein 1)
- SOCS1 (suppressor of cytokine signaling 1)
- SOCS3 (suppressor of cytokine signaling 3)
- CXCL10 (C-X-C motif chemokine ligand 10)
- IRF2 (interferon regulatory factor 2)
- IL15 (interleukin 15)
- IRF7 (interferon regulatory factor 7)
- FAS (Fas cell surface death receptor)
- IRF1 (interferon regulatory factor 1)
- IFIT2 (interferon induced protein with tetratricopeptide repeats 2)
- IRF5 (interferon regulatory factor 5)
- STAT1 (signal transducer and activator of transcription 1)
- STAT2 (signal transducer and activator of transcription 2)
- BID (BH3 interacting domain death agonist)
- DAXX (death domain associated protein)
- CYBB (cytochrome b-245 beta chain)
